Compound: WAY-349989
Species: Homo sapiens
Database: Probes & Drugs

Targets (7):
- HPGD (15-hydroxyprostaglandin dehydrogenase): biochemical pActivity 4.5
- MAPK1 (mitogen-activated protein kinase 1): biochemical pActivity 4.6
- TSHR (thyroid stimulating hormone receptor): biochemical pActivity 4.5
- RORC (RAR related orphan receptor C): biochemical pActivity 4.85
- HTT (huntingtin): biochemical pActivity 4.85
- LMNA (lamin A/C): biochemical pActivity 5.4
- KDM4E (lysine demethylase 4E): biochemical pActivity 4.6
